Cervical lymphadenopathy
Homo sapiens, DisGeNET, all sources

UMLS: C0235592
Class: Disease or Syndrome

Score 0.1 to 0.3 (3):
- INHBA (inhibin subunit beta A)
- SH3BP2 (SH3 domain binding protein 2)
- SLC29A3 (solute carrier family 29 member 3)

Score below 0.1, mostly text-mined (8):
MT1JP, PIK3CD, PPP3R1, PHB2, SMUG1, PART1, NCAPG2, SIL1
